Organism: Homo sapiens
Source: Alliance of Genome Resources disease annotations
Evidence codes: IAGP association of genotype and phenotype

Associated genes (1):
- FLNA (filamin A): implicated, IAGP PMID:12612583; IAGP

Disease: otopalatodigital syndrome type 2
An otopalatodigital syndrome spectrum disorder characterized by disabling skeletal anomalies and variable malformations in the hindbrain, heart, intestines, and kidneys that frequently lead to perinatal death in males and less severe phenotypes in females that has material basis in hemizygous or heterozygous mutation in exons 3, 4, or 5 in males or exons 28 or 29 in females of the FLNA gene on chromosome Xq28.
Identifier: DOID:0111784
Synonyms: Andre syndrome; Faciopalatoosseous syndrome; FPO; OPD2; OPD II Syndrome; OPD Syndrome 2
Parent terms: is a X-linked dominant disease; is a otopalatodigital syndrome spectrum disorder
